NTRK2 (neurotrophic receptor tyrosine kinase 2)
Homo sapiens, KEA3, HIPPIE library

Content: binding partners from HIPPIE

Interacting proteins (45):
- ABL1 (ABL proto-oncogene 1, non-receptor tyrosine kinase)
- AP1B1 (adaptor related protein complex 1 subunit beta 1)
- BDNF (brain derived neurotrophic factor)
- CDC42 (cell division cycle 42)
- CREB1 (cAMP responsive element binding protein 1)
- DLG4 (discs large MAGUK scaffold protein 4)
- DOK5 (docking protein 5)
- DYNLL1 (dynein light chain LC8-type 1)
- EGF (epidermal growth factor)
- EGFR (epidermal growth factor receptor)
- ERBB4 (erb-b2 receptor tyrosine kinase 4)
- FRS2 (fibroblast growth factor receptor substrate 2)
- FRS3 (fibroblast growth factor receptor substrate 3)
- FYN (FYN proto-oncogene, Src family tyrosine kinase)
- GIPC1 (GIPC PDZ domain containing family member 1)
- HSP90AA1 (heat shock protein 90 alpha family class A member 1)
- HSP90AB1 (heat shock protein 90 alpha family class B member 1)
- KIDINS220 (kinase D interacting substrate 220)
- NCK1 (NCK adaptor protein 1)
- NCK2 (NCK adaptor protein 2)
- NDFIP1 (Nedd4 family interacting protein 1)
- NGFR (nerve growth factor receptor)
- NR3C1 (nuclear receptor subfamily 3 group C member 1)
- NTF3 (neurotrophin 3)
- NTF4 (neurotrophin 4)
- NTRK2 (neurotrophic receptor tyrosine kinase 2)
- PIK3R1 (phosphoinositide-3-kinase regulatory subunit 1)
- PKM (pyruvate kinase M1/2)
- PLCG1 (phospholipase C gamma 1)
- PLCG2 (phospholipase C gamma 2)
- POLR2G (RNA polymerase II subunit G)
- PTPN1 (protein tyrosine phosphatase non-receptor type 1)
- PTPN11 (protein tyrosine phosphatase non-receptor type 11)
- RANBP9 (RAN binding protein 9)
- RASGRF1 (Ras protein specific guanine nucleotide releasing factor 1)
- SH2B1 (SH2B adaptor protein 1)
- SH2B2 (SH2B adaptor protein 2)
- SHC1 (SHC adaptor protein 1)
- SHC2 (SHC adaptor protein 2)
- SHC3 (SHC adaptor protein 3)
- SORT1 (sortilin 1)
- SQSTM1 (sequestosome 1)
- TIAM1 (TIAM Rac1 associated GEF 1)
- TNK2 (tyrosine kinase non receptor 2)
- TRAF6 (TNF receptor associated factor 6)
